RARG (Homo sapiens): relations recorded in curated interaction databases

RARG interacts with ACY3 (IntAct/BioGRID) [PMID 21988832]; AJUBA (BioGRID) [PMID 20133701]; ARID1A (BioGRID) [PMID 17363140]; BBS4 (IntAct/BioGRID) [PMID 32296183]; DMPK (BIND) [PMID 14657503]; ESR1 (IntAct) [PMID 25303530]; FAM131B (BioGRID) [PMID 21988832]; GATA3 (IntAct) [PMID 25303530]; H2AZ1 (BioGRID) [PMID 20857416]; HACE1 (BioGRID) [PMID 19350571]; HMGA1 (HPRD) [PMID 10428834]; IL24 (IntAct/BioGRID) [PMID 21988832]; IL31 (IntAct) [PMID 33179750]; ITGB1BP2 (BIND/IntAct/BioGRID/HPRD) [PMID 15604093, 25036637]; KCNJ6 (IntAct/BioGRID) [PMID 28514442, 33961781]; LSR (IntAct/BioGRID) [PMID 21988832]; MAP6 (BIND/BioGRID/HPRD) [PMID 15604093]; MRPL12 (IntAct/BioGRID) [PMID 21988832]; MTMR6 (IntAct/BioGRID) [PMID 21988832]; MYF5 (IntAct/BioGRID) [PMID 32296183]; NCOA1 (BIND/BioGRID/HPRD) [PMID 12665583, 15604093, 17363140]; NCOA3 (BIND/BioGRID/HPRD) [PMID 12665583, 15604093]; NCOR1 (BioGRID) [PMID 10336495]; NCOR2 (BIND/BioGRID/HPRD) [PMID 12665583, 15604093]; NKX3-1 (BioGRID) [PMID 18816836].
RARG interacts with NPM1 (BioGRID) [PMID 28514442, 33961781]; NR0B2 (BIND/BioGRID/HPRD) [PMID 15604093]; NR2F6 (BioGRID) [PMID 10318855]; OIP5 (IntAct/BioGRID) [PMID 21988832]; PML (BioGRID) [PMID 28514442, 33961781]; PNMA8A (IntAct/BioGRID) [PMID 28514442, 33961781]; PNRC1 (BIND/BioGRID/HPRD) [PMID 15604093]; PNRC2 (BIND/BioGRID/HPRD) [PMID 15604093]; PRKAR1B (IntAct/BioGRID) [PMID 32296183]; PSMC5 (BIND/BioGRID) [PMID 15604093]; RARA (IntAct/BioGRID) [PMID 25303530, 28514442, 33961781]; RBL2 (IntAct/BioGRID) [PMID 28514442, 33961781]; RHPN2 (IntAct/BioGRID) [PMID 21988832]; RXRA (BIND/BioGRID/HPRD) [PMID 9083083, 15604093]; RXRB (BIND/IntAct/BioGRID/HPRD) [PMID 15604093, 28514442, 32296183, 33961781]; RXRG (BIND/IntAct/BioGRID/HPRD) [PMID 1310259, 15604093, 32296183]; S100A3 (BioGRID) [PMID 30532072]; SMAD3 (HPRD) [PMID 14603262]; SMARCD3 (BioGRID) [PMID 17363140]; SORBS3 (IntAct) [PMID 15734736]; SPHK1 (IntAct/BioGRID) [PMID 21988832]; SUZ12 (BioGRID) [PMID 20857416]; TNIP1 (BioGRID) [PMID 19732752]; TOP3B (BioGRID) [PMID 35748872]; YAP1 (BioGRID) [PMID 27325643].
RARG interacts with ZNF423 (IntAct) [PMID 19345331]; ZNF576 (IntAct/BioGRID) [PMID 21988832]; ZPLD1 (IntAct/BioGRID) [PMID 28514442, 33961781].